# microtubule bundle formation

Organism: Xenopus tropicalis
Source: Gene Ontology annotations
Aspect: biological process
Evidence codes: IBA biological aspect of ancestor; ISS sequence or structural similarity

A process that results in a parallel arrangement of microtubules.

Genes annotated directly (2):
- spast (spastin): acts upstream of or within, ISS
- tppp3 (tubulin polymerization-promoting protein family member 3): acts upstream of or within, ISS | involved in, IBA

Genes annotated directly: involved in, IBA (8):
- cdk5rap2 (CDK5 regulatory subunit associated protein 2)
- nav1 (neuron navigator 1)
- ccser2 (coiled-coil serine rich protein 2)
- gas2l1 (growth arrest specific 2 like 1)
- mtcl1 (microtubule crosslinking factor 1)
- ttll13 (tubulin tyrosine ligase like 13)
- nckap5l (NCK-associated protein 5-like)
- gas2l2 (growth arrest specific 2 like 2)

Further genes annotated to more specific terms (76):
- dnai1 (dynein, axonemal, intermediate chain 1)
- LOC116409788 (tubulin monoglycylase TTLL3-like)
- spag16 (sperm associated antigen 16)
- dnaaf11 (dynein axonemal assembly factor 11)
- LOC116411000 (tubulin monoglycylase TTLL3-like)
- hydin (HYDIN, axonemal central pair apparatus protein)
- dnaaf1 (dynein axonemal assembly factor 1)
- LOC100490346 (dynein heavy chain 3, axonemal)
- rsph6a (radial spoke head 6 homolog A)
- dnaaf4 (dynein axonemal assembly factor 4)
- LOC105947023 (tubulin monoglycylase TTLL3)
- LOC101734221 (tubulin monoglycylase TTLL3)
- jhy (junctional cadherin complex regulator)
- odad3 (outer dynein arm docking complex subunit 3)
- LOC105946870 (tubulin monoglycylase TTLL3)
- rp1l1 (retinitis pigmentosa 1 like 1)
- cfap43 (cilia and flagella associated protein 43)
- daw1 (dynein assembly factor with WDR repeat domains 1)
- ttc12 (tetratricopeptide repeat domain 12)
- dnaaf19 (dynein axonemal assembly factor 19)
- armc2 (armadillo repeat containing 2)
- pierce2 (piercer of microtubule wall 2)
- LOC116409496 (tubulin monoglycylase TTLL3-like)
- LOC100490189 (tubulin monoglycylase TTLL3)
- LOC116411510 (UPF0691 protein C9orf116 homolog)
- lrrc61 (leucine rich repeat containing 61)
- LOC116410516 (tubulin monoglycylase TTLL3-like)
- dnah3 (dynein axonemal heavy chain 3)
- dnaaf6 (dynein axonemal assembly factor 6)
- ttll5 (tubulin tyrosine ligase like 5)
- ccdc42.2 (coiled-coil domain-containing protein 40 gene 2)
- LOC101730911 (tubulin monoglycylase TTLL3)
- dnah12 (dynein, axonemal, heavy chain 12)
- ccdc42.3 (coiled-coil domain-containing protein 40 gene 3)
- dnal1 (dynein, axonemal, light chain 1)
- dnai2 (dynein axonemal intermediate chain 2)
- LOC101730880 (tubulin monoglycylase TTLL3)
- cfap65 (cilia and flagella associated protein 65)
- LOC100496251 (tubulin monoglycylase TTLL3)
- dnaaf3 (dynein, axonemal, assembly factor 3)
- cfap157 (cilia and flagella associated protein 157)
- LOC101731483
- LOC108648942
- drc1 (dynein regulatory complex subunit 1)
- drc2 (dynein regulatory complex subunit 2)
- drc7 (dynein regulatory complex subunit 7)
- zmynd10 (zinc finger MYND-type containing 10)
- dnah7 (dynein, axonemal, heavy chain 7)
- drc4 (dynein regulatory complex subunit 4)
- iqcg (IQ motif containing G)
- spag17 (sperm associated antigen 17)
- rsph1 (radial spoke head component 1)
- LOC116408257 (tubulin monoglycylase TTLL3-like)
- ift56 (intraflagellar transport 56)
- cfap206 (cilia and flagella associated protein 206)
- ccdc40 (coiled-coil domain 40 molecular ruler complex subunit)
- cfap44 (cilia and flagella associated protein 44)
- dnaaf5 (dynein, axonemal, assembly factor 5)
- cfap47 (chromosome X open reading frame 22)
- cplane2 (ciliogenesis and planar polarity effector 2)
- ttll1 (tubulin tyrosine ligase like 1)
- dcx (doublecortin)
- cfap46 (cilia and flagella associated protein 46)
- odad1 (outer dynein arm docking complex subunit 1)
- dnaaf10 (dynein axonemal assembly factor 10)
- spef2 (sperm flagellar 2)
- dnaaf2 (dynein, axonemal, assembly factor 2)
- tpgs1 (tubulin polyglutamylase complex subunit 1)
- ccdc39 (coiled-coil domain 39 molecular ruler complex subunit)
- ttll3 (tubulin tyrosine ligase like 3)
- odad4 (outer dynein arm docking complex subunit 4)
- LOC100489248 (tubulin monoglycylase TTLL3)
- rsph9 (radial spoke head 9 homolog)
- dnai3 (dynein axonemal intermediate chain 3)
- LOC100493511 (tubulin monoglycylase TTLL3)
- XB5950141 (uncharacterized XB5950141)

Identifier: GO:0001578
Synonyms: microtubule bundling
Parent terms: is a microtubule cytoskeleton organization
Child terms with annotated genes: axoneme assembly (76)
